GO term: CXCR3 chemokine receptor binding
Species: Bos taurus
Database: Gene Ontology annotations
Description: Binding to a CXCR3 chemokine receptor.
Identifier: GO:0048248
Parent terms: is a CXCR chemokine receptor binding
Aspect: molecular function
Evidence codes: IEA electronic annotation; ISS sequence or structural similarity

Genes annotated directly (4):
- CXCL10 (C-X-C motif chemokine ligand 10): enables, ISS; IEA
- CXCL11 (C-X-C motif chemokine ligand 11): enables, ISS; IEA
- CXCL9 (C-X-C motif chemokine ligand 9): enables, ISS
- PF4 (platelet factor 4): enables, ISS
